Gene list: Right 3mm strong meridian 5132 raw
Species: Homo sapiens
Database: Enrichr library UK Biobank GWAS v1
Set type: genes mapped to variants associated with a trait
Resource: https://www.ukbiobank.ac.uk/tag/gwas/

Genes (174):
KDM4B, TNP1, MAFB, FOXP1, ERG, WNT10A, SLC1A7, RFPL4B, L3MBTL3, EPDR1, PPP2R3A, DIRC3, ANGPTL7, POU5F1, SEPTIN9, LTBP3, ADAMTS20, PARD3, PNPT1, COL8A1, ODF2L, HERC1, TLL1, NUCB2, ADAM12,
USP24, JUP, IGF2BP3, MINAR2, RAD51B, ATP11B, LINC02898, EDEM3, CNTROB, PEAR1, TCF7L1, RBP3, VWCE, IFT54, TMEM119, COL4A3, IGF2BP1, PDGFRA, ADAMTS16, SLC37A3, ADAMTS3, NOG, FNDC3B, KCNQ1, DGKG,
DCDC1, FOXD2, MLPH, ROR1, STAG1, EDEM2, MAN2A1, INS-IGF2, GLIS3, FGF9, PRL, KATNA1, NDFIP2, BCAR3, ASTN2, LCORL, COBL, IGF1R, GHSR, PCSK5, STIMATE-MUSTN1, RNLS, DDX27, NXN, HAAO,
ADAMTS9, CELA1, BICC1, NHSL1, CCND2, IGFBP5, BMP7, PKHD1, GLIS1, BBS9, LRRK1, INSYN1, MANBA, ZNF469, PTGFR, SEMA6D, GAK, BCL7A, USP1, HMGA2, MFRP, PAH, POU2AF2, PKIA, FBN2,
TUBA1A, MARCKS, ZBTB46, RSPO1, RP1L1, THSD4, KAZALD1, ADAMTS18, SOX2, FRAT2, CRYAA, WWTR1, WNT4, OFCC1, CWC27, PJA2, HLA-DRA, ADAMTSL4, NCKAP5, IGF2, THBS4, SHROOM3, CDSN, STIL, CCDC88C,
PLAG1, SLC44A4, ASAP1, SERPINA1, BMP4, HMCN1, ZNF165, GALNT6, CPED1, FSTL1, ADAMTS19, MPDZ, NOTUM, FLI1, PIEZO2, GMDS, WNT7B, ZNRF3, FTMT, SERPINE3, SCARF2, PRSS56, RUNX2, KIF6, PPWD1,
TENT5A, ADGRG7, RSPO2, ADAMTS7, ADAMTS2, COL6A2, HDAC11, AKAP13, KLHL22, PBX1, PCBP3, GLI3, STXBP6, NYAP2, PTBP1, INTS11, SORL1, PI15, CYP26A1, KDM4C, NCOA7, PKD1L1, COL5A1, BABAM2
